Organism: Mus musculus
Source: MSigDB 2026.2.Mm, GO biological process

Members (64):
Adh1 Adh4 Adh6a Adh6b Adh7 Akr1b1 Akr1b10 Akr1b7 Akr1b8 Aldh1a1 Aldh1a2 Aldh1a3 Awat2 Bco1 Cel Ces1a Ces1b Ces1c Ces1d Ces1e Ces1f Ces1g Ces1h Ces2a Ces2c
Ces2e Ces2g Ces2h Cyp1a1 Cyp1a2 Cyp1b1 Dgat1 Dgat2 Dhrs2 Dhrs3 Dhrs4 Dhrs7 Dhrs7l Fabp1 Hsd17b6 Lipe Lrat Plb1 Pnlip Pnpla2 Rbp1 Rbp4 Rdh1 Rdh10 Rdh11
Rdh12 Rdh13 Rdh14 Rdh16 Rdh16f2 Rdh19 Rdh5 Rdh7 Rdh8 Rdh9 Retsat Rpe65 Sdr16c5 Sdr9c7

Set: GOBP_RETINOL_METABOLIC_PROCESS
retinol metabolic process
Exact source: GO:0042572
